Bacillus thuringiensis serovar israelensis: curated Gene Ontology annotations
Source: UniProt-GOA
Evidence codes: EXP inferred from experiment; IPI physical interaction

cytoplasm (cellular component, GO:0005737)
- tubZ (Tubulin-like protein TubZ): located in, EXP PMID:17510284

GTPase activity (molecular function, GO:0003924)
- tubZ: enables, EXP PMID:17873046; enables, EXP PMID:18198178

identical protein binding (molecular function, GO:0042802)
- tubR (DNA-binding transcriptional repressor TubR): enables, IPI with UniProtKB:Q8KNP2 PMID:20534443
- tubZ: enables, IPI with UniProtKB:Q8KNP3 PMID:20534443; enables, IPI with UniProtKB:Q8KNP3 PMID:20974911
